Set: 18722011-SuppTable2p
Species: Homo sapiens
Database: Harmonizome dataset GeneSigDB Published Gene Signatures
Study: PMID:18722011
Link: http://genesigdb.org/genesigdb/signaturedetail.jsp?signatureId=18722011-SuppTable2p
Set type: PubMedID
Association: gene-PubMedID associations by PubMedID of publication reporting gene signature
Measurement: association by data aggregation

Genes (65):
- ACAT1 (acetyl-CoA acetyltransferase 1)
- ACSM5 (acyl-CoA synthetase medium chain family member 5)
- ADH5 (alcohol dehydrogenase 5 (class III), chi polypeptide)
- ADH6 (alcohol dehydrogenase 6 (class V))
- AGPAT1 (1-acylglycerol-3-phosphate O-acyltransferase 1)
- ALG3 (ALG3 alpha-1,3- mannosyltransferase)
- ALG8 (ALG8 alpha-1,3-glucosyltransferase)
- AMPD1 (adenosine monophosphate deaminase 1)
- ARSL (arylsulfatase L)
- B4GALNT1 (beta-1,4-N-acetyl-galactosaminyltransferase 1)
- CDO1 (cysteine dioxygenase type 1)
- CILP (cartilage intermediate layer protein)
- CTNS (cystinosin, lysosomal cystine transporter)
- CYP1A2 (cytochrome P450 family 1 subfamily A member 2)
- CYP26A1 (cytochrome P450 family 26 subfamily A member 1)
- CYP2C18 (cytochrome P450 family 2 subfamily C member 18)
- CYP2C19 (cytochrome P450 family 2 subfamily C member 19)
- CYP2J2 (cytochrome P450 family 2 subfamily J member 2)
- DAO (D-amino acid oxidase)
- DDX11 (DEAD/H-box helicase 11)
- DMC1 (DNA meiotic recombinase 1)
- DMWD (DM1 locus, WD repeat containing)
- F13A1 (coagulation factor XIII A chain)
- FKBP1B (FKBP prolyl isomerase 1B)
- FMO4 (flavin containing dimethylaniline monoxygenase 4)
- FST (follistatin)
- FUT1 (fucosyltransferase 1 (H blood group))
- GAPDHS (glyceraldehyde-3-phosphate dehydrogenase, spermatogenic)
- GART (phosphoribosylglycinamide formyltransferase, phosphoribosylglycinamide synthetase, phosphoribosylaminoimidazole synthetase)
- GFOD2 (Gfo/Idh/MocA-like oxidoreductase domain containing 2)
- GLS (glutaminase)
- GMPR (guanosine monophosphate reductase)
- GSTM5 (glutathione S-transferase mu 5)
- HIBADH (3-hydroxyisobutyrate dehydrogenase)
- ITIH5 (inter-alpha-trypsin inhibitor heavy chain 5)
- IVD (isovaleryl-CoA dehydrogenase)
- KDM1A (lysine demethylase 1A)
- KMT5A (lysine methyltransferase 5A)
- LCT (lactase)
- LDHB (lactate dehydrogenase B)
- LPO (lactoperoxidase)
- MCCC2 (methylcrotonyl-CoA carboxylase subunit 2)
- MDH2 (malate dehydrogenase 2)
- MMP14 (matrix metallopeptidase 14)
- MOXD1 (monooxygenase DBH like 1)
- NFS1 (NFS1 cysteine desulfurase)
- NME6 (NME/NM23 nucleoside diphosphate kinase 6)
- NMNAT2 (nicotinamide nucleotide adenylyltransferase 2)
- NNT (nicotinamide nucleotide transhydrogenase)
- NQO1 (NAD(P)H quinone dehydrogenase 1)
- OPA1 (OPA1 mitochondrial dynamin like GTPase)
- PAX8 (paired box 8)
- PFKM (phosphofructokinase, muscle)
- PLA2G4B (phospholipase A2 group IVB)
- PPME1 (protein phosphatase methylesterase 1)
- PRRC2B (proline rich coiled-coil 2B)
- PSAP (prosaposin)
- PTGS1 (prostaglandin-endoperoxide synthase 1)
- QTMAN (queuosine-tRNA mannosyltransferase)
- SLC27A3 (solute carrier family 27 member 3)
- SSBP1 (single stranded DNA binding protein 1)
- STARD5 (StAR related lipid transfer domain containing 5)
- TAT (tyrosine aminotransferase)
- TDO2 (tryptophan 2,3-dioxygenase)
- UGT1A1 (UDP glucuronosyltransferase family 1 member A1)
